# neuromast deposition (GO:0048885)

Organism: Danio rerio
Source: FishEnrichr library GO Biological Process GeneRIF Predicted zscore
Set type: genes predicted for the term from their co-expression with genes already linked to it

Genes (83):
- arf1 (ARF GTPase 1)
- foxc1a (forkhead box C1a)
- kremen1 (kringle containing transmembrane protein 1)
- hey1 (hes related family bHLH transcription factor with YRPW motif 1)
- znf385c (zinc finger protein 385C)
- crabp2a (cellular retinoic acid binding protein 2, a)
- tfap2a (transcription factor AP-2 alpha)
- gfi1aa (growth factor independent 1A transcription repressor a)
- wnt5b (wingless-type MMTV integration site family, member 5b)
- wls (Wnt ligand secretion mediator)
- otol1a (otolin 1a)
- fgf10a (fibroblast growth factor 10a)
- fgfr1a (fibroblast growth factor receptor 1a)
- meox1 (mesenchyme homeobox 1)
- prpf8 (pre-mRNA processing factor 8)
- myf5 (myogenic factor 5)
- myod1 (myogenic differentiation 1)
- akt2 (AKT serine/threonine kinase 2)
- slc17a8 (solute carrier family 17 member 8)
- nkx2-5 (NK2 homeobox 5)
- col18a1a (collagen type XVIII alpha 1 chain a)
- meis1b (Meis homeobox 1 b)
- spry4 (sprouty homolog 4 (Drosophila))
- gli2a (GLI family zinc finger 2a)
- fzd7a (frizzled class receptor 7a)
- tbx2b (T-box transcription factor 2b)
- gdf6a (growth differentiation factor 6a)
- ephb4b (eph receptor B4b)
- myo6b (myosin VIb)
- rbm24a (RNA binding motif protein 24a)
- ybx1 (Y box binding protein 1)
- atoh1a (atonal bHLH transcription factor 1a)
- pcsk5a (proprotein convertase subtilisin/kexin type 5a)
- dlx3b (distal-less homeobox 3b)
- igf2bp1 (insulin like growth factor 2 mRNA binding protein 1)
- rhol (rhodopsin, like)
- itga8 (integrin subunit alpha 8)
- net1 (neuroepithelial cell transforming 1)
- s100s (S100 calcium binding protein S)
- ajuba (ajuba LIM protein)
- hes1 (hes family bHLH transcription factor 1)
- six3b (SIX homeobox 3b)
- nog1 (noggin 1)
- selenon (selenoprotein N)
- dld (deltaD)
- msrb3 (methionine sulfoxide reductase B3)
- krt8 (keratin 8)
- six1b (SIX homeobox 1b)
- pax2a (paired box 2a)
- pcdh18b (protocadherin 18b)
- pard6gb (par-6 family cell polarity regulator gamma b)
- sox21a (SRY-box transcription factor 21a)
- cdon (cell adhesion associated, oncogene regulated)
- ackr3b (atypical chemokine receptor 3b)
- frem1b (Fras1 related extracellular matrix 1b)
- plod1a (procollagen-lysine, 2-oxoglutarate 5-dioxygenase 1a)
- efnb2b (ephrin B2b)
- yap1 (Yes1 associated transcriptional regulator)
- srgap2 (SLIT-ROBO Rho GTPase activating protein 2)
- creb3l2 (cAMP responsive element binding protein 3 like 2)
- inhbb (inhibin subunit beta B)
- hmcn2 (hemicentin 2)
- bmp2a (bone morphogenetic protein 2a)
- ism1 (isthmin 1)
- jam3b (junctional adhesion molecule 3b)
- gata5 (GATA binding protein 5)
- mespaa (mesoderm posterior aa)
- ednraa (endothelin receptor type Aa)
- dlx5a (distal-less homeobox 5a)
- kcng4b (potassium voltage-gated channel modifier subfamily G member 4b)
- amotl2a (angiomotin like 2a)
- spns2 (SPNS lysolipid transporter 2, sphingosine-1-phosphate)
- fgf10b (fibroblast growth factor 10b)
- inppl1a (inositol polyphosphate phosphatase like 1a)
- fscn2b (fascin actin-bundling protein 2, retinal b)
- ndrg1b (N-myc downstream regulated 1b)
- gpc4 (glypican 4)
- elovl4b (ELOVL fatty acid elongase 4b)
- lamb1a (laminin subunit beta 1a)
- crabp2b (cellular retinoic acid binding protein 2, b)
- smo (smoothened, frizzled class receptor)
- cdh2 (cadherin 2, type 1, N-cadherin (neuronal))
- fzd2 (frizzled class receptor 2)
